Organism: Gallus gallus
Source: Gene Ontology annotations
Aspect: biological process
Evidence codes: IBA biological aspect of ancestor; IEA electronic annotation; ISS sequence or structural similarity

Genes annotated directly (2):
- ABHD12 (abhydrolase domain containing 12): involved in, IBA; IEA; ISS
- ABHD12B (abhydrolase domain containing 12B): involved in, IBA

GO term: phosphatidylserine catabolic process
The chemical reactions and pathways resulting in the breakdown of phosphatidylserines, any of a class of glycerophospholipids in which the phosphatidyl group is esterified to the hydroxyl group of L-serine.
Identifier: GO:0006660
Synonyms: phosphatidylserine breakdown; phosphatidylserine catabolism; phosphatidylserine degradation
Parent terms: is a phosphatidylserine metabolic process; is a modified amino acid catabolic process; is a glycerophospholipid catabolic process
